Daboia russelii: curated Gene Ontology annotations
Source: UniProt-GOA
Evidence codes: EXP inferred from experiment; IDA direct assay; ISS sequence or structural similarity; NAS non-traceable author statement; TAS traceable author statement

A2-type glycerophospholipase activity (molecular function, GO:0004623)
- P86529 (Phospholipase A2 1): enables, ISS
- P59071 (Basic phospholipase A2 VRV-PL-VIIIa): enables, EXP PMID:16596639
- P86368 (Basic phospholipase A2 3): enables, ISS
- C0HK16 (Basic phospholipase A2 daboxin P): enables, EXP PMID:27089306

L-amino-acid oxidase activity (molecular function, GO:0001716)
- P0DI90 (L-amino-acid oxidase L2): enables, EXP PMID:18384385
- P86535 (L-amino-acid oxidase L1): enables, EXP PMID:18384385
- G8XQX1 (L-amino-acid oxidase): enables, IDA PMID:21802487

L-phenylalaine oxidase activity (molecular function, GO:0106329)
- P0DI90: enables, EXP PMID:18384385
- P86535: enables, EXP PMID:18384385
- G8XQX1: enables, EXP PMID:21802487

flavin adenine dinucleotide binding (molecular function, GO:0050660)
- G8XQX1: enables, TAS PMID:21802487

metalloendopeptidase inhibitor activity (molecular function, GO:0008191)
- P30894 (Venom nerve growth factor): enables, ISS

serine-type endopeptidase inhibitor activity (molecular function, GO:0004867)
- H6VC06 (Kunitz-type serine protease inhibitor DrKIn-II): enables, IDA PMID:22416129; enables, IDA PMID:23999090

toxin activity (molecular function, GO:0090729)
- H6VC06: enables, IDA PMID:22416129; enables, IDA PMID:23999090

venom-mediated edema (biological process, GO:0044398)
- G8XQX1: involved in, IDA in interaction with taxon 10090 PMID:21802487

venom-mediated suppression of fibrinolysis (biological process, GO:0140099)
- H6VC06: involved in, IDA PMID:22416129; involved in, IDA PMID:23999090

venom-mediated suppression of platelet aggregation (biological process, GO:0044477)
- G8XQX1: involved in, IDA in interaction with taxon 9606 PMID:21802487

extracellular region (cellular component, GO:0005576)
- P86531 (Vipera russelli proteinase RVV-V homolog 2): located in, EXP PMID:20203422
- P81458 (Basic phospholipase A2 RVV-VD): located in, EXP PMID:9604284
- P86533 (C-type lectin domain-containing protein 1): located in, EXP PMID:20203422
- P86529: located in, EXP PMID:20203422
- P59071: located in, EXP PMID:8835338; located in, EXP PMID:7940574
- P0DMV6 (7.2 kDa cytotoxin RVV-7): located in, EXP PMID:16997639
- P0C5H4 (Cytotoxin drCT-1): located in, EXP PMID:17055549
- P30894: located in, EXP PMID:21801740
- P86536 (Coagulation factor X-activating enzyme heavy chain): located in, EXP PMID:20203422
- P0DI90: located in, EXP PMID:18384385
- P86368: located in, EXP PMID:20203422
- P86530 (Vipera russelli proteinase RVV-V homolog 1): located in, EXP PMID:20203422
- P67861 (Snake venom vascular endothelial growth factor toxin VR-1): located in, EXP PMID:14600159
- P86534 (C-type lectin domain-containing protein 2): located in, EXP PMID:20203422
- P86535: located in, EXP PMID:20203422; located in, EXP PMID:18384385
- G8XQX1: located in, NAS PMID:21802487
- C0HK16: located in, EXP PMID:27089306
- H6VC06: located in, IDA PMID:22416129; located in, IDA PMID:23999090
- P86532 (Vipera russelli proteinase RVV-V homolog 4): located in, EXP PMID:20203422
- P86537 (Cysteine-rich venom protein): located in, EXP PMID:20203422

host extracellular region (cellular component, GO:0043655)
- G8XQX1: located in, NAS PMID:21802487
